B4GALT1-CDG
Homo sapiens, Orphanet rare diseases and associated genes

B4GALT1-CDG is a congenital disorder of glycosylation characterised by macrocephaly due to Dandy-Walker malformation, hydrocephaly, hypotonia, myopathy and coagulation anomalies. To date, only one case has been reported. The syndrome is associated with mutations in the GALT1 gene (localised to region q13 of chromosome 9) leading to a deficiency in the Golgi apparatus enzyme beta-1,4-galactosyl transferase.

Identifier: ORPHA:79332
Parent terms: is a Syndrome with a Dandy-Walker malformation as a major feature; is a Congenital disorder of glycosylation with developmental anomaly; is a Disorder of multiple glycosylation; is a Congenital disorder of glycosylation with neurological involvement; is a Genetic syndrome with a Dandy-Walker malformation as a major feature; is a Congenital disorder of glycosylation with hepatic involvement

Associated genes (1):
- B4GALT1 (beta-1,4-galactosyltransferase 1): disease-causing germline mutation(s), PMID:20301507
